MYH1 (Homo sapiens): relations recorded in curated interaction databases

MYH1 interacts with ABTB2 (BioGRID) [PMID 33961781]; ACTN2 (BioGRID) [PMID 26344197]; ACTR3B (IntAct) [PMID 17353931]; AGO2 (BioGRID) [PMID 29955039]; ARRB1 (IntAct/BioGRID) [PMID 17620599]; ASAH2 (BioGRID) [PMID 33961781]; ATP6V1B1 (BioGRID) [PMID 33961781]; AURKC (IntAct/BioGRID) [PMID 26186194, 28514442, 33961781]; BAZ1B (IntAct) [PMID 16514417]; CBR1 (IntAct/BioGRID) [PMID 26496610]; CCDC125 (IntAct/BioGRID) [PMID 32296183]; CDK3 (BioGRID) [PMID 36736316]; CFTR (IntAct/BioGRID) [PMID 26618866]; DNAJC12 (BioGRID) [PMID 33961781]; EPB41 (IntAct) [PMID 17353931]; EXT1 (IntAct) [PMID 17353931]; FKBP6 (BioGRID) [PMID 33961781]; HDAC1 (BioGRID) [PMID 33961781]; HIF1A (IntAct/BioGRID) [PMID 28514442, 33961781]; HNRNPD (IntAct/BioGRID) [PMID 26496610]; HSPB8 (IntAct/BioGRID) [PMID 32707033]; IQGAP1 (BioGRID) [PMID 25928398]; KLC3 (IntAct/BioGRID) [PMID 26496610]; KRT13 (IntAct/BioGRID) [PMID 25416956]; KRT40 (BioGRID) [PMID 33961781].
MYH1 interacts with KRT8 (IntAct/BioGRID) [PMID 30021884]; LACTB2 (BioGRID) [PMID 33961781]; LATS1 (BioGRID) [PMID 33961781]; LHPP (BioGRID) [PMID 33961781]; LRRC39 (IntAct) [PMID 20847312]; LZTR1 (BioGRID) [PMID 33961781]; MAGEB5 (IntAct/BioGRID) [PMID 30021884]; MCM2 (BioGRID) [PMID 25963833]; MECOM (BioGRID) [PMID 33961781]; MYL2 (BioGRID) [PMID 33961781]; PDK1 (IntAct/BioGRID) [PMID 26496610]; PIK3C3 (BioGRID) [PMID 23569248]; PPME1 (BioGRID) [PMID 26499835]; PRKACB (IntAct/BioGRID) [PMID 32707033]; PRKAG2 (IntAct/BioGRID) [PMID 32707033]; RBSN (BioGRID) [PMID 33961781]; RIMS1 (BioGRID) [PMID 26344197]; RNF123 (BioGRID) [PMID 29676528]; RSPH6A (BioGRID) [PMID 33961781]; SGK1 (IntAct) [PMID 17353931]; SLC39A3 (BioGRID) [PMID 33961781]; SMARCA5 (IntAct) [PMID 16514417]; SMYD2 (IntAct) [PMID 17353931]; SNRK (IntAct/BioGRID) [PMID 32707033]; SORT1 (IntAct/BioGRID) [PMID 26496610].
MYH1 interacts with STAU1 (IntAct/HPRD) [PMID 15121898]; STK3 (BioGRID) [PMID 36736316]; STK4 (BioGRID) [PMID 36736316]; SYNCRIP (IntAct/BioGRID) [PMID 26496610]; TEKT2 (BioGRID) [PMID 33961781]; TLE3 (IntAct/BioGRID) [PMID 28514442, 33961781]; TMEM260 (IntAct/BioGRID) [PMID 26186194, 28514442, 33961781]; TMEM45A (BioGRID) [PMID 33961781]; TPM1 (BioGRID) [PMID 26344197]; TSPAN33 (BioGRID) [PMID 33961781]; UBC (BioGRID) [PMID 16196087]; VPS26B (IntAct/BioGRID) [PMID 26496610]; WWOX (BioGRID) [PMID 24550385]; ZSCAN5A (BioGRID) [PMID 33961781].